Gene set: cdt1
Species: Homo sapiens
Database: Harmonizome dataset GeneRIF Biological Term Annotations
Description: chromatin licensing and DNA replication factor 1. The protein encoded by this gene is involved in the formation of the pre-replication complex that is necessary for DNA replication. The encoded protein can bind geminin, which prevents replication and may function to prevent this protein from initiating replication at inappropriate origins. Phosphorylation of this protein by cyclin A-dependent kinases results in degradation of the protein. [provided by RefSeq, Mar 2011] (NCBI Entrez Gene Database, 81620)
Set type: biological term
Association: gene-biological term associations from literature-supported statements describing functions of genes
Measurement: association by literature curation

Genes (35):
FOXO3, DTL, CCND1, PHC1, CDC6, KAT7, CUL4A, HDAC11, PCNA, CDK4, SMARCA5, MCM9, UBE2G1, ATM, MAPK8, UBE2L6, CDT1, VCP, ORC1, UBC, ATR, CUL4B, NDC80, MCM2, PRMT5,
CDC7, FBXO31, DDB1, CDKN1A, RBX1, CDK2, GMNN, CDH1, SKP2, CDC45
